Disease: cerebral amyloid angiopathy, APP-related
Species: Homo sapiens
Database: GenCC gene-disease validity submissions
Identifier: MONDO:0011583

Genes (1):
- APP (amyloid beta precursor protein): definitive (autosomal dominant, ClinGen) PMID:1302033 PMID:2111584; strong (autosomal dominant, Genomics England PanelApp); strong (autosomal dominant, Labcorp Genetics (formerly Invitae)) PMID:11409420 PMID:12654973
